Disease: erythrokeratodermia variabilis et progressiva 3
Species: Homo sapiens
Database: Alliance of Genome Resources disease annotations
Description: An erythrokeratodermia variabilis that is characterized by normal skin at birth but develop hyperpigmentation and scaling at sites of friction in childhood, with progression to near-confluent corrugated hyperkeratosis, palmoplantar keratoderma, and transient figurate erythema and that has material basis in heterozygous mutation in the gene encoding connexin-43 (GJA1) on chromosome 6q22.
Identifier: DOID:0080249
Synonyms: MIM:617525
Parent terms: is a erythrokeratodermia variabilis; is a autosomal dominant disease
Evidence codes: IAGP association of genotype and phenotype

Associated genes (1):
- GJA1 (gap junction protein alpha 1): implicated, IAGP
